# negative regulation of antigen processing and presentation

Organism: Homo sapiens
Source: Gene Ontology annotations
Aspect: biological process
Evidence codes: IDA direct assay

Any process that stops, prevents, or reduces the frequency, rate, or extent of antigen processing and presentation.

Genes annotated directly (1):
- LILRB2 (leukocyte immunoglobulin like receptor B2): involved in, IDA PMID:19124746

Further genes annotated to more specific terms (8):
- CD68 (CD68 molecule)
- FCGR2B (Fc gamma receptor IIb)
- HFE (homeostatic iron regulator)
- HLA-DOA (major histocompatibility complex, class II, DO alpha)
- HLA-DOB (major histocompatibility complex, class II, DO beta)
- MIR155HG (MIR155 host gene)
- TAPBPL (TAP binding protein like)
- THBS1 (thrombospondin 1)

Identifier: GO:0002578
Synonyms: down regulation of antigen processing and presentation; down-regulation of antigen processing and presentation; downregulation of antigen processing and presentation
Parent terms: is a regulation of antigen processing and presentation; is a negative regulation of immune system process
Regulates: negatively regulates antigen processing and presentation
Child terms with annotated genes: negative regulation of antigen processing and presentation of peptide or polysaccharide antigen via MHC class II (3); negative regulation of antigen processing and presentation of peptide antigen (4); negative regulation of dendritic cell antigen processing and presentation (4)
